rhabdoid tumor predisposition syndrome 2
Homo sapiens, Alliance of Genome Resources disease annotations

A rhabdoid tumor predisposition syndrome that has material basis in heterozygous germline mutation in the SMARCA4 gene on chromosome 19p13.

Identifier: DOID:0060997
Synonyms: RTPS2
Parent terms: is a rhabdoid tumor predisposition syndrome
Evidence codes: IAGP association of genotype and phenotype

Associated genes (1):
- SMARCA4 (SWI/SNF related BAF chromatin remodeling complex subunit ATPase 4): implicated, IAGP
